Relations of Homo sapiens SIRT1 in MSigDB transcription factor motif sets, through Pathway Commons

SIRT1 has its expression controlled by ARNT; EGR2; EGR3; GTF3A; MAX; MEIS1; MYC; RUNX1; RUNX2; SREBF1; TCF3.